Gene set: Medullary Neoplasms
Species: Homo sapiens
Database: Enrichr library DisGeNET
Set type: genes associated with a disease
Resource: https://www.disgenet.org

Genes (9):
- BRCA1 (BRCA1 DNA repair associated)
- BRCA2 (BRCA2 DNA repair associated)
- CDK6 (cyclin dependent kinase 6)
- SMAD4 (SMAD family member 4)
- CDK4 (cyclin dependent kinase 4)
- ADM (adrenomedullin)
- PPM1D (protein phosphatase, Mg2+/Mn2+ dependent 1D)
- DLK1 (delta like non-canonical Notch ligand 1)
- CDKN2A (cyclin dependent kinase inhibitor 2A)
